microRNA set: HAT1
Species: Homo sapiens
Database: miEAA, NPInter mature

microRNAs (55):
hsa-miR-1179, hsa-miR-1208, hsa-miR-1224-3p, hsa-miR-1294, hsa-miR-130a-3p, hsa-miR-136-3p, hsa-miR-144-3p, hsa-miR-146a-3p, hsa-miR-146b-5p, hsa-miR-15b-3p, hsa-miR-16-1-3p, hsa-miR-184, hsa-miR-186-3p, hsa-miR-199a-3p, hsa-miR-199b-3p, hsa-miR-19b-1-5p, hsa-miR-200b-3p, hsa-miR-200c-3p, hsa-miR-222-3p, hsa-miR-223-3p, hsa-miR-23a-3p, hsa-miR-23b-3p, hsa-miR-299-3p, hsa-miR-302c-3p, hsa-miR-3074-3p,
hsa-miR-3129-5p, hsa-miR-3143, hsa-miR-3154, hsa-miR-3179, hsa-miR-3185, hsa-miR-3202, hsa-miR-342-3p, hsa-miR-377-3p, hsa-miR-378c, hsa-miR-4271, hsa-miR-429, hsa-miR-4310, hsa-miR-452-3p, hsa-miR-466, hsa-miR-4676-3p, hsa-miR-496, hsa-miR-499a-3p, hsa-miR-508-3p, hsa-miR-513b-5p, hsa-miR-548l, hsa-miR-549a-3p, hsa-miR-580-3p, hsa-miR-586, hsa-miR-613, hsa-miR-629-3p,
hsa-miR-656-3p, hsa-miR-671-3p, hsa-miR-7153-5p, hsa-miR-892c-3p, hsa-miR-936
